Organism: Bos taurus
Source: Gene Ontology annotations
Aspect: molecular function
Evidence codes: IBA biological aspect of ancestor; IEA electronic annotation

Genes annotated directly (2):
- VARS1 (valyl-tRNA synthetase 1): enables, IEA; IBA
- VARS2 (valyl-tRNA synthetase 2, mitochondrial): enables, IEA; IBA

GO term: valine-tRNA ligase activity
Catalysis of the reaction: L-valine + ATP + tRNA(Val) = L-valyl-tRNA(Val) + AMP + diphosphate + 2 H+.
Identifier: GO:0004832
Synonyms: valyl-tRNA synthetase activity
Parent terms: is a aminoacyl-tRNA ligase activity
